# epithelial cell development (GO:0002064)

Organism: Caenorhabditis elegans
Source: WormEnrichr library GO Biological Process AutoRIF
Set type: genes linked to the term through PubMed papers that mention both

Genes (26):
- asp-6 (Aspartic protease 6)
- chhy-1 (Chondroitin hydrolase)
- daf-16 (Forkhead box protein O)
- daf-2 (Insulin-like receptor subunit beta;Protein kinase domain-containing protein;receptor protein-tyrosine kinase)
- dkf-1 (Serine/threonine-protein kinase dkf-1)
- dlg-1 (Disks large homolog 1)
- epg-7 (Autophagy-related protein 11 C-terminal domain-containing protein)
- gip-1 (Gamma tubulin complex component protein N-terminal domain-containing protein;Gamma-tubulin complex component)
- hlh-30 (Helix-loop-helix protein 30)
- hsp-90 (Heat shock protein 90)
- ins-18 (INSulin related)
- let-363 (Target of rapamycin homolog)
- lev-8 (AcetylCholine Receptor)
- lgg-1 (Protein lgg-1)
- noca-1 (Non-centrosomal microtubule array protein 1)
- npp-11 (Nsp1_C domain-containing protein)
- pdi-2 (Protein disulfide-isomerase 2)
- pdr-1 (E3 ubiquitin-protein ligase parkin;RBR-type E3 ubiquitin transferase;Ubiquitin-like domain-containing protein)
- ptrn-1 (Patronin (microtubule-binding protein) homolog)
- rab-5 (small monomeric GTPase)
- rme-1 (Dynamin-type G domain-containing protein)
- tpxl-1 (TPX2 domain-containing protein)
- unc-29 (Acetylcholine receptor subunit beta-type unc-29)
- unc-63 (Acetylcholine receptor subunit alpha-type unc-63)
- wve-1 (WH2 domain-containing protein;Wiskott-Aldrich syndrome protein family member)
- zyg-9 (Zygote defective protein 9)
